ammonia-lyase activity
Mus musculus, Gene Ontology annotations

Catalysis of the release of ammonia by the cleavage of a carbon-nitrogen bond or the reverse reaction with ammonia as a substrate.

Identifier: GO:0016841
Parent terms: is a carbon-nitrogen lyase activity
Child terms with annotated genes: L-serine ammonia-lyase activity (3); histidine ammonia-lyase activity (1); threonine deaminase activity (2); D-serine ammonia-lyase activity (1); formimidoyltetrahydrofolate cyclodeaminase activity (1)
Aspect: molecular function
Evidence codes: IEA electronic annotation

Genes annotated directly (1):
- Hal (histidine ammonia lyase): enables, IEA

Further genes annotated to more specific terms (4):
- Srr (serine racemase)
- Sdsl (serine dehydratase-like)
- Sds (serine dehydratase)
- Ftcd (formiminotransferase cyclodeaminase)
